Organism: Homo sapiens
Source: Harmonizome dataset GeneRIF Biological Term Annotations
Set type: biological term
Association: gene-biological term associations from literature-supported statements describing functions of genes
Measurement: association by literature curation

Genes (12):
- CDC6 (cell division cycle 6)
- CDK1 (cyclin dependent kinase 1)
- ESPL1 (extra spindle pole bodies like 1, separase)
- KAT7 (lysine acetyltransferase 7)
- ORC2 (origin recognition complex subunit 2)
- PIN1 (peptidylprolyl cis/trans isomerase, NIMA-interacting 1)
- PLK1 (polo like kinase 1)
- PPP2R2A (protein phosphatase 2 regulatory subunit Balpha)
- RIOK2 (RIO kinase 2)
- SGO1 (shugoshin 1)
- TERF1 (telomeric repeat binding factor 1)
- TP73 (tumor protein p73)

Set: plk1mediated
